microRNA set: CCDC9
Species: Homo sapiens
Database: miEAA, miRTarBase mature

microRNAs (5):
hsa-miR-1251-5p, hsa-miR-1825, hsa-miR-371a-3p, hsa-miR-7977, hsa-miR-8485
